Organism: Homo sapiens
Source: Harmonizome dataset Pathway Commons Protein-Protein Interactions
Set type: interacting protein
Association: protein-protein associations from low-throughput or high-throughput protein-protein interaction data
Measurement: association by data aggregation

Genes (8):
- CSNK2A1 (casein kinase 2 alpha 1)
- EPB41 (erythrocyte membrane protein band 4.1)
- GSK3B (glycogen synthase kinase 3 beta)
- LAMA5 (laminin subunit alpha 5)
- PRKACA (protein kinase cAMP-activated catalytic subunit alpha)
- SUMO1 (small ubiquitin like modifier 1)
- UBC (ubiquitin C)
- UBE2I (ubiquitin conjugating enzyme E2 I)

Gene list: BCAM
basal cell adhesion molecule (Lutheran blood group). This gene encodes Lutheran blood group glycoprotein, a member of the immunoglobulin superfamily and a receptor for the extracellular matrix protein, laminin. The protein contains five extracellular immunoglobulin domains, a single transmembrane domain, and a short C-terminal cytoplasmic tail. This protein may play a role in epithelial cell cancer and in vaso-occlusion of red blood cells in sickle cell disease. Polymorphisms in this gene define some of the antigens in the Lutheran system and also the Auberger system. Inactivating variants of this gene result in the recessive Lutheran null phenotype, Lu(a-b-), of the Lutheran blood group. Two transcript variants encoding different isoforms have been found for this gene. [provided by RefSeq, May 2012] (NCBI Entrez Gene Database, 4059)
Link: http://www.ncbi.nlm.nih.gov/gene/4059
